Organism: Schizosaccharomyces pombe
Source: PomBase single-locus phenotype annotations

Genes whose perturbation gives this phenotype (13):
- amo1 (nuclear rim protein Amo1): amo1delta (deletion, microscopy) PMID:15797925
- btn1 (battenin CLN3 family protein): btn1delta (deletion, microscopy) PMID:18346214
- end4 (clathrin adaptor End4): end4-R1093G (amino_acid_mutation, Not assayed or wild type, microscopy) PMID:15827087; end4delta-talin (partial_amino_acid_deletion, Not assayed or wild type, microscopy) PMID:15827087
- hsf1 (DNA-binding transcription factor Hsf1): hsf1+ (wild_type, Overexpression, microscopy) PMID:24146635
- kin1 (MARK/PAR-1 kinase Kin1): kin1-TA (amino_acid_mutation, Not assayed or wild type, microscopy) PMID:29249658
- mas5 (DNAJ domain-containing protein Mas5): mas5delta (deletion, cell growth assay) PMID:24146635
- mob2 (protein kinase activator Mob2): mob2+ (wild_type, Knockdown, microscopy) PMID:12456722
- pom1 (DYRK family cell polarity protein kinase Pom1): pom1-as1 (amino_acid_mutation, Knockdown, microscopy) PMID:24316795; pom1delta (deletion, microscopy) PMID:14663827
- pps1 (CDP-diacylglycerol-serine O-phosphatidyltransferase Pps1): pps1delta (deletion, microscopy) PMID:27852900
- ssa2 (heat shock protein Ssa2): ssa2delta (deletion, cell growth assay) PMID:24146635
- tea1 (cell end marker Tea1): tea1-3 (unknown, Not assayed or wild type, microscopy) PMID:8522609; tea1-5D (amino_acid_mutation, Not assayed or wild type, microscopy) PMID:26525038; tea1delta (deletion, microscopy) PMID:14663827
- tea3 (cell end marker Tea3): tea3delta (deletion, microscopy) PMID:14663827; tea3delta (deletion, microscopy) PMID:12007420
- tea4 (tip elongation aberrant protein Tea4): tea4-SH3 (amino_acid_mutation, Not assayed or wild type, Other) PMID:24554432

Phenotype: decreased NETO
A cellular process phenotype observed in the vegetative growth phase of the life cycle in which the switch from the monopolar to bipolar mode of cell growth (new end take-off; NETO) occurs to a lower extent than normal.
Identifier: FYPO:0003150
Synonyms: decreased cell growth mode switching, monopolar to bipolar; decreased NETO during vegetative growth; decreased new end take-off; decreased switch from monopolar to bipolar cell growth; reduced NETO
Parent terms: is a abnormal NETO
